Gene list: negative regulation of translation
Species: Homo sapiens
Database: Harmonizome dataset GO Biological Process Annotations 2025
Description: Any process that stops, prevents, or reduces the frequency, rate or extent of the chemical reactions and pathways resulting in the formation of proteins by the translation of mRNA. (Gene Ontology, GO_0017148)
Link: http://amigo.geneontology.org/amigo/term/GO:0017148
Set type: biological process
Association: gene-biological process associations from curated gene annotations
Measurement: association by literature curation

Genes (103):
AGO1 AGO2 AGO3 AGO4 AIFM2 AJUBA ALKBH3 ANG BTG2 C8orf88 CALR CAPRIN1 CNOT1 CNOT10 CNOT9 CPEB1 CPEB2 CPEB3 CPEB4 CSNK2A2 DAPK1 DAPK3 DAPL1 DDX3X DDX6
DHFR DHX36 DNAJC5 DNPEP EIF2AK2 EIF2AK3 EIF2AK4 EIF3E EIF4A3 EIF4E2 EIF4EBP1 EIF4EBP2 EIF4EBP3 EIF4ENIF1 EIF4G1 EIF6 ENC1 EPHA4 EPRS1 FMR1 GAPDH GIGYF2 GRB7 GZMB HABP4
IFRD2 IGF2BP1 IGF2BP2 IGF2BP3 IGFBP5 ILF3 LARP1 LIMD1 LIN28A LSM14A MALSU1 MRPL13 NANOS1 NANOS2 NANOS3 NMNAT2 OTUD6B PAIP2 PAIP2B PARP16 PATL2 PCIF1 PRKCH PUS7 QKI
RACK1 RBM24 RBM4 RIDA RNF139 RPL13A RPS3 SCRIB SERBP1 SHMT1 SYNCRIP TIA1 TNRC6A TNRC6B TNRC6C TOB1 TPR TRIM71 TYMS UNK WT1 WTIP YBX1 ZAR1 ZAR1L
ZFP36 ZNF540 ZNF598
